Organism: Rattus norvegicus
Source: Alliance of Genome Resources disease annotations
Evidence codes: IEA electronic annotation

Associated genes (8):
- Myh7b (myosin heavy chain 7B): implicated via orthology, IEA based on Mhc (Dme)
- Myh6 (myosin heavy chain 6): implicated via orthology, IEA based on Mhc (Dme)
- Myh3 (myosin heavy chain 3): implicated via orthology, IEA based on Mhc (Dme)
- Myh4 (myosin heavy chain 4): implicated via orthology, IEA based on Mhc (Dme)
- Myh7 (myosin heavy chain 7): implicated via orthology, IEA based on Mhc (Dme)
- Myh13 (myosin heavy chain 13): implicated via orthology, IEA based on Mhc (Dme)
- Tpm2 (tropomyosin 2): implicated via orthology, IEA based on TPM2 (Hsa)
- Myh15 (myosin, heavy chain 15): implicated via orthology, IEA based on Mhc (Dme)

Further genes annotated to more specific terms (2):
Mybpc1, Myl11

Disease: distal arthrogryposis type 1
A distal arthrogryposis characterized by autosomal domiant inheritance of contractures of the distal regions of the hands and feet with no facial involvement or other anomalies.
Identifier: DOID:0111596
Synonyms: AMCD1; DA1; digitotalar dysmorphism; distal arthrogryposis multiplex congenita, type 1; distal arthrogryposis multiplex congenita, type I; hereditary ulnar drift
Parent terms: is a distal arthrogryposis; is a Congenital Foot Deformities; is a Congenital Hand Deformities
Child terms with annotated genes: distal arthrogryposis type 1A (2); distal arthrogryposis type 1B (1); distal arthrogryposis type 1C (1)
